Organism: Homo sapiens
Source: TFLink, small- and large-scale evidence

Targets (31):
HSPA5, MEF2D, MMP10, ACTN4, RELA, CITED2, PRL, DIRAS3, APP, MEF2A, IGFBP1, AKAP12, MAML1, CFLAR, CYP7A1, PBX1, HECA, HDC, HIF1A, MMP13, CDKN1A, MEF2C, MYEF2, NFKB1, TP53,
ESR1, NR4A1, CDKN2A, TNFRSF10B, IL18, STAT6

Transcription factor: HDAC9 (histone deacetylase 9)
